Disease: Leishmania infantum disease
Species: Homo sapiens
Database: DisGeNET, all sources
UMLS: C0860027
Class: Disease or Syndrome

Score below 0.1, mostly text-mined (11):
- HSPA4 (heat shock protein family A (Hsp70) member 4)
- HSPA1A (heat shock protein family A (Hsp70) member 1A)
- HSPA1B (heat shock protein family A (Hsp70) member 1B)
- HSPA2 (heat shock protein family A (Hsp70) member 2)
- IFNG (interferon gamma)
- CXCL10 (C-X-C motif chemokine ligand 10)
- RAB6A (RAB6A, member RAS oncogene family)
- ARHGEF5 (Rho guanine nucleotide exchange factor 5)
- TIMELESS (timeless circadian regulator)
- MON2 (MON2 regulator of endosome-to-Golgi trafficking)
- HAVCR1 (hepatitis A virus cellular receptor 1)
